Compounds and their targets, DrugCentral
Organism: Helicobacter pylori (strain ATCC 700392 / 26695)

acetazolamide: Carbonic anhydrase (cynT; pKi 7.7; enzyme)
brinzolamide: Carbonic anhydrase (cynT; pKi 6.68; enzyme)
citric acid: 3-dehydroquinate dehydratase (aroQ; pKd 5.6; enzyme)
dichlorphenamide: Carbonic anhydrase (cynT; pKi 6.423; enzyme)
dorzolamide: Carbonic anhydrase (cynT; pKi 5.37; enzyme)
ethoxzolamide: Carbonic anhydrase (cynT; pKi 6.81; enzyme)
glutamic acid: Glutamate racemase (murI; pKi 5.24; enzyme)
mafenide: Carbonic anhydrase (cynT; pKi 6.08; enzyme)
methazolamide: Carbonic anhydrase (cynT; pKi 6.77; enzyme)
sulfanilamide: Carbonic anhydrase (cynT; pKi 6.37; enzyme)
sulpiride: Carbonic anhydrase (cynT; pKi 6.75; enzyme)
topiramate: Carbonic anhydrase (cynT; pKi 6.76; enzyme)
zonisamide: Carbonic anhydrase (cynT; pKi 6.66; enzyme)
